Organism: Caenorhabditis elegans
Source: Alliance of Genome Resources curated wild-type expression

Genes expressed here (1):
- mab-5 (Homeobox protein mab-5): (Nematoda Life Stage, immunohistochemistry) PMID:8103754

Structure: P9.ap
post-embryonic cell of pedigree P9.ap
Identifier: WBbt:0007273
Parent terms: is a post-embryonic cell
